Gemcitabine Metabolism Pathway
Mus musculus, PathWhiz, Enrichment Map gene sets

Identifier: PW000579
Note: members projected from human orthologs

Genes (13):
Cmpk1, Nme1, Nt5c, Slc29a1, Ctps1, Rrm1, Dctd, Rrm2b, Tyms, Slc28a1, Rrm2, Dck, Slc28a3
